Relations of Homo sapiens FAM53B in curated interaction databases, through Pathway Commons

FAM53B interacts with ACTA2 (BioGRID) [PMID 33961781]; AHI1 (BioGRID) [PMID 27173435]; ATP2B2 (BioGRID) [PMID 27173435]; CBY1 (IntAct/BioGRID) [PMID 27173435]; DYNLL1 (IntAct/BioGRID) [PMID 32296183]; DYRK1A (BioGRID) [PMID 30773093]; EEA1 (BioGRID) [PMID 27173435]; ERP44 (BioGRID) [PMID 33961781]; EZR (BioGRID) [PMID 27173435]; LATS1 (BioGRID) [PMID 35941108]; MEOX2 (BioGRID) [PMID 32296183]; NHERF1 (BioGRID) [PMID 27173435]; NHERF2 (BioGRID) [PMID 27173435]; PIBF1 (BioGRID) [PMID 27173435]; RUFY1 (BioGRID) [PMID 36282215]; SFN (IntAct/BioGRID) [PMID 15778465, 33961781]; SNX27 (BioGRID) [PMID 27173435]; TRIM25 (BioGRID) [PMID 29117863]; VIRMA (BioGRID) [PMID 29507755]; XPO1 (BioGRID) [PMID 26673895]; YWHAB (IntAct/BioGRID) [PMID 28514442, 33961781]; YWHAE (BioGRID) [PMID 33961781, 35271311]; YWHAG (IntAct/BioGRID) [PMID 28514442, 33961781, 36931259]; YWHAH (IntAct/BioGRID) [PMID 28514442, 33961781, 36931259]; YWHAQ (IntAct/BioGRID) [PMID 28514442, 33961781].
FAM53B interacts with YWHAZ (IntAct/BioGRID) [PMID 28514442, 33961781, 35271311].